# GDP metabolic process

Organism: Sus scrofa
Source: Gene Ontology annotations
Aspect: biological process
Evidence codes: IEA electronic annotation

The chemical reactions and pathways involving GDP, guanosine 5'-diphosphate.

Genes annotated directly (1):
- GUK1 (guanylate kinase 1): involved in, IEA

Further genes annotated to more specific terms (3):
- A0A8W4FKI6
- NUDT18 (nudix hydrolase 18)
- ENTPD4 (ectonucleoside triphosphate diphosphohydrolase 4)

Identifier: GO:0046710
Synonyms: GDP metabolism
Parent terms: is a purine ribonucleotide metabolic process; is a purine ribonucleoside diphosphate metabolic process
Child terms with annotated genes: GDP biosynthetic process (2); GDP catabolic process (2)
